# Norovirus Hu/GII.4/Guangzhou/GZ2010-L88/CHN/2011 full_polyprotein 1..1699

Organism: Homo sapiens
Source: Enrichr library Virus-Host PPI P-HIPSTer 2020
Set type: human proteins that interact, or are predicted to interact, with a virus or viral protein
Resource: http://phipster.org/

Genes (56):
EP300, CUL1, STAT3, ATM, SQSTM1, YWHAZ, YWHAH, CBX5, TK1, HSP90AA1, EVL, YWHAB, SRC, FN1, APP, SRPK2, TARS1, STAT1, TP53, CDK2, GRB2, TERF1, SUMO2, TERF2, F2,
ATP5F1A, ESR1, HSP90AB1, CASP8, CUL3, TRAF2, CD8A, LILRB1, FASLG, F10, CSNK2A1, YWHAQ, BAG3, TAP2, SFN, CALR, YWHAG, VCP, ARRB2, VCAM1, YWHAE, TRIB3, DIAPH1, NPM1, ABL1,
EZR, CTNNB1, PFAS, PLEC, BRCA1, VARS1
